# DNA-binding transcription activator activity, RNA polymerase II-specific

Organism: Candida parapsilosis CDC317
Source: Gene Ontology annotations
Aspect: molecular function
Evidence codes: IEA electronic annotation; ISS sequence or structural similarity

A DNA-binding transcription factor activity that activates or increases transcription of specific gene sets transcribed by RNA polymerase II.

Genes annotated directly (1):
- CGA1: enables, ISS PMID:36723430

Genes annotated directly: enables, IEA (6):
RFX1, HAP3, ZCF19, CAP1, SKN7, SWI6

Identifier: GO:0001228
Synonyms: RNA polymerase II transcription regulatory region sequence-specific DNA binding transcription factor activity involved in positive regulation of transcription; transcriptional activator activity, RNA polymerase II transcription regulatory region sequence-specific DNA binding
Parent terms: is a DNA-binding transcription factor activity, RNA polymerase II-specific; is a DNA-binding transcription activator activity
